coronary atherosclerotic plaque
Homo sapiens, Harmonizome dataset TISSUES Text-mining Tissue Protein Expression Evidence Scores

Set type: tissue
Association: protein-tissue associations from automated text-mining of biomedical literature
Measurement: association by text-mining

Genes (121):
CRP, UBAP1, TOR2A, BRD4, PAPPA, MMP9, TNNT2, F3, TREML4, CD68, NACAD, COG2, PLA2G7, S100A12, ITGA2B, MPO, APOB, MMP1, APOE, CD40LG, LVRN, APOA1, TNFSF4, CAPS2, TIMP1,
IL6, CX3CR1, OLR1, ACE, MMP3, HBA1, TNFRSF11B, CTSF, SERPINE1, SMUG1, CYREN, HBA2, VCAM1, SELP, IL18, CCL2, ICAM1, SMTN, CMA1, CPN1, ADAMTS3, SMCP, MGP, HABP2, PLAT,
AHSG, MMP14, ADAM23, TNNI3, SELE, ADAMTS4, NOC2L, COX5A, SERPINF1, F7, HSPD1, AGER, IRF1, CPB2, PLA2G1B, ADAMTS9, CD163, OR10R2, ADAM22, TFPI, SPP1, MMP2, HLA-DMA, NFKB2, PPIA,
TBC1D4, OR10K1, ADAM8, LPA, TLR4, TNFRSF8, CX3CL1, FABP3, PLG, AMH, LDLR, VWF, CCN4, MDC1, CTSS, ATP1A1, FABP4, EDN1, TNC, HM13, SOAT1, LGMN, TAGLN, HMGCR, PGRMC1,
CD40, PDHX, CETP, OR10T2, RECK, POSTN, PRRC2A, TNF, BSG, IGLV2-8, PON1, TYMP, CA8, C3AR1, LEP, WWOX, FDFT1, TIMP4, ADAMTS1, ANGPT2, KLF5
